GO term: ribosome binding
Species: Nakaseomyces glabratus CBS 138
Database: Gene Ontology annotations
Description: Binding to a ribosome.
Identifier: GO:0043022
Parent terms: is a ribonucleoprotein complex binding
Child terms with annotated genes: ribosomal large subunit binding (1)
Aspect: molecular function
Evidence codes: IEA electronic annotation

Genes annotated directly: enables, IEA (6):
ASC1 CAGL0D04730g CAGL0F01243g CAGL0I01430g CAGL0M06391g TIF6

Further genes annotated to more specific terms (1):
CAGL0M03751g
